PINK1 (PTEN induced kinase 1)
Homo sapiens, KEA3, mentha library

Content: binding partners from mentha

Interacting proteins (61):
- AKT1 (AKT serine/threonine kinase 1)
- APPL2 (adaptor protein, phosphotyrosine interacting with PH domain and leucine zipper 2)
- BAG2 (BAG cochaperone 2)
- BAG5 (BAG cochaperone 5)
- CDC37 (cell division cycle 37, HSP90 cochaperone)
- COPS8 (COP9 signalosome subunit 8)
- CRLS1 (cardiolipin synthase 1)
- DNM1L (dynamin 1L)
- FBXO7 (F-box protein 7)
- HSD17B10 (hydroxysteroid 17-beta dehydrogenase 10)
- HSH2D (hematopoietic SH2 domain containing)
- HSP90AA1 (heat shock protein 90 alpha family class A member 1)
- HSP90AB1 (heat shock protein 90 alpha family class B member 1)
- HSPA1A (heat shock protein family A (Hsp70) member 1A)
- HSPA4 (heat shock protein family A (Hsp70) member 4)
- HTRA2 (HtrA serine peptidase 2)
- IMMT (inner membrane mitochondrial protein)
- IRAK1 (interleukin 1 receptor associated kinase 1)
- IRS4 (insulin receptor substrate 4)
- KIF11 (kinesin family member 11)
- MAP1B (microtubule associated protein 1B)
- MAP1LC3A (microtubule associated protein 1 light chain 3 alpha)
- MAP1LC3B (microtubule associated protein 1 light chain 3 beta)
- MAP3K7 (mitogen-activated protein kinase kinase kinase 7)
- MAPKAP1 (MAPK associated protein 1)
- MARK2 (microtubule affinity regulating kinase 2)
- NAE1 (NEDD8 activating enzyme E1 subunit 1)
- PARK7 (Parkinsonism associated deglycase)
- PARL (presenilin associated rhomboid like)
- PGAM5 (PGAM family member 5, mitochondrial serine/threonine protein phosphatase)
- PINK1 (PTEN induced kinase 1)
- PRKDC (protein kinase, DNA-activated, catalytic subunit)
- PRKN (parkin RBR E3 ubiquitin protein ligase)
- PSMC6 (proteasome 26S subunit, ATPase 6)
- PSMD1 (proteasome 26S subunit, non-ATPase 1)
- PSMD2 (proteasome 26S subunit ubiquitin receptor, non-ATPase 2)
- PTEN (phosphatase and tensin homolog)
- RB1CC1 (RB1 inducible coiled-coil 1)
- RHOT1 (ras homolog family member T1)
- RHOT2 (ras homolog family member T2)
- RICTOR (RPTOR independent companion of MTOR complex 2)
- SARM1 (sterile alpha and TIR motif containing 1)
- SNCA (synuclein alpha)
- SNCAIP (synuclein alpha interacting protein)
- SOCS4 (suppressor of cytokine signaling 4)
- STAT3 (signal transducer and activator of transcription 3)
- TGM2 (transglutaminase 2)
- TIMM23 (translocase of inner mitochondrial membrane 23)
- TOLLIP (toll interacting protein)
- TOMM20 (translocase of outer mitochondrial membrane 20)
- TOMM22 (translocase of outer mitochondrial membrane 22)
- TOMM40 (translocase of outer mitochondrial membrane 40)
- TOMM70 (translocase of outer mitochondrial membrane 70)
- TRAF6 (TNF receptor associated factor 6)
- TRAP1 (TNF receptor associated protein 1)
- TUBA1A (tubulin alpha 1a)
- TUBB (tubulin beta class I)
- UBA52 (ubiquitin A-52 residue ribosomal protein fusion product 1)
- UBC (ubiquitin C)
- UBE2M (ubiquitin conjugating enzyme E2 M)
- VIM (vimentin)
